TG(20:1(11Z)/20:1(11Z)/20:3(5Z,8Z,11Z))
Homo sapiens, Harmonizome dataset HMDB Metabolites of Enzymes

Link: http://www.hmdb.ca/metabolites/HMDB50510
Set type: metabolite
Association: protein-metabolite associations by manual literature curation
Measurement: association by literature curation

Genes (34):
- APOA1 (apolipoprotein A1)
- APOA4 (apolipoprotein A4)
- APOA5 (apolipoprotein A5)
- APOB (apolipoprotein B)
- APOC3 (apolipoprotein C3)
- APOE (apolipoprotein E)
- CD36 (CD36 molecule (CD36 blood group))
- CEL (carboxyl ester lipase)
- CES1 (carboxylesterase 1)
- CETP (cholesteryl ester transfer protein)
- CPT1A (carnitine palmitoyltransferase 1A)
- CPT1B (carnitine palmitoyltransferase 1B)
- CPT2 (carnitine palmitoyltransferase 2)
- DGAT1 (diacylglycerol O-acyltransferase 1)
- DGAT2 (diacylglycerol O-acyltransferase 2)
- LIPA (lipase A, lysosomal acid type)
- LIPC (lipase C, hepatic type)
- LIPE (lipase E, hormone sensitive type)
- LIPF (lipase F, gastric type)
- LIPG (lipase G, endothelial type)
- LPL (lipoprotein lipase)
- MGLL (monoglyceride lipase)
- MOGAT1 (monoacylglycerol O-acyltransferase 1)
- MOGAT2 (monoacylglycerol O-acyltransferase 2)
- MOGAT3 (monoacylglycerol O-acyltransferase 3)
- MTTP (microsomal triglyceride transfer protein)
- P4HB (prolyl 4-hydroxylase subunit beta)
- PLB1 (phospholipase B1)
- PNLIP (pancreatic lipase)
- PNLIPRP1 (pancreatic lipase related protein 1)
- PNLIPRP2 (pancreatic lipase related protein 2 (gene/pseudogene))
- PNPLA3 (patatin like domain 3, 1-acylglycerol-3-phosphate O-acyltransferase)
- PNPLA4 (patatin like domain 4, phospholipase and triacylglycerol lipase)
- SLC27A1 (solute carrier family 27 member 1)
